Organism: Aspergillus nidulans FGSC A4
Source: Gene Ontology annotations
Aspect: biological process
Evidence codes: IBA biological aspect of ancestor

Genes annotated directly (1):
- ANIA_01993 (putative aspartate aminotransferase): involved in, IBA

GO term: L-aspartate catabolic process
The chemical reactions and pathways resulting in the breakdown of L-aspartate.
Identifier: GO:0006533
Synonyms: aspartate breakdown; aspartate catabolism; aspartate degradation
Parent terms: is a aspartate metabolic process; is a amino acid catabolic process; is a dicarboxylic acid catabolic process; is a proteinogenic amino acid catabolic process
